Gene set: cotreatment
Species: Homo sapiens
Database: Harmonizome dataset GeneRIF Biological Term Annotations
Set type: biological term
Association: gene-biological term associations from literature-supported statements describing functions of genes
Measurement: association by literature curation

Genes (30):
MIR145, HGF, NOX1, XIAP, FGF2, ADIPOQ, NCK1, NOX4, AR, KRAS, LEP, CCL2, MIR143, ABCG2, HCAR2, MAPK1, MTOR, RXRA, PGK1, RGS16, MAPK14, MT2A, CCL24, CYP1A1, CCL11,
ICAM1, EGFR, NR1H4, TNFRSF10B, CCL26
